Organism: Mus musculus
Source: Mouse Genome Informatics, Mammalian Phenotype annotations of single-gene genotypes

Genes whose perturbation gives this phenotype (12):
- Bmp4 (bone morphogenetic protein 4): Bmp4<tm1Blh>/Bmp4<+> PMID:11722794
- Pitx2 (paired-like homeodomain transcription factor 2): Pitx2<egl1>/Pitx2<egl1>
- Vav2 (vav guanine nucleotide exchange factor 2): Vav2<tm1Kdf>/Vav2<tm1Kdf> PMID:20140222
- Lmx1b (LIM homeobox transcription factor 1 beta): Lmx1b<Icst>/Lmx1b<+> PMID:24809698
- Trpv4 (transient receptor potential cation channel, subfamily V, member 4): Trpv4<tm1Rck>/Trpv4<tm1Rck> PMID:25143588
- Gucy1a1 (guanylate cyclase 1, soluble, alpha 1): Gucy1a1<tm1.1Brou>/Gucy1a1<tm1.1Brou> PMID:23527308
- Prxl2b (peroxiredoxin like 2B): Prxl2b<tm1.2Ksak>/Prxl2b<tm1.2Ksak> PMID:33418484
- Mirc33: Mirc33<tm1.1Wtsi>/Mirc33<tm1.1Wtsi> PMID:30346946
- Sh3pxd2b (SH3 and PX domains 2B): Sh3pxd2b<nee>/Sh3pxd2b<nee> PMID:21282566; Sh3pxd2b<Gt(GST_1527_E5)Lex>/Sh3pxd2b<Gt(GST_1527_E5)Lex> PMID:20137777
- Col1a1 (collagen, type I, alpha 1): Col1a1<tm1Jae>/Col1a1<tm1Jae> PMID:12657595
- Prss56 (serine protease 56): Prss56<glcr4>/Prss56<glcr4> PMID:21532570
- Tdrd7 (tudor domain containing 7): Tdrd7<nmf166>/Tdrd7<nmf166> PMID:21436445

Phenotype: ocular hypertension
abnormal elevation of the intraocular pressure
Identifier: MP:0005258
Parent terms: is a abnormal intraocular pressure
